Organism: Homo sapiens
Source: Human Phenotype Ontology gene annotations (part 1 of 3)

Genes with this phenotype in their diseases (795):
- AARS1: Trichothiodystrophy (ORPHA:33364, occasional)
- ABCB7: X-linked sideroblastic anemia and spinocerebellar ataxia (ORPHA:2802, very rare); X-linked sideroblastic anemia with ataxia (OMIM:301310, 1/1)
- ABCD4 (ATP binding cassette subfamily D member 4): methylmalonic acidemia with homocystinuria, type cblJ (OMIM:614857, 1/2)
- ABL1: congenital heart defects and skeletal malformations syndrome (OMIM:617602, 1/4)
- ACBD6: neurodevelopmental disorder with progressive movement abnormalities (OMIM:620785, 1/45)
- ACTA2: multisystemic smooth muscle dysfunction syndrome (OMIM:613834, 1/2)
- ACTB (actin beta): Baraitser-Winter syndrome 1 (OMIM:243310)
- ACTG2: Megacystis-microcolon-intestinal hypoperistalsis syndrome (ORPHA:2241, occasional)
- ADAMTS15: arthrogryposis, distal, type 12 (OMIM:620545, 2/4)
- ADAT3: Intellectual disability-strabismus syndrome (ORPHA:363528, occasional)
- ADNP: Helsmoortel-Van der Aa syndrome (ORPHA:404448, very rare); ADNP-related multiple congenital anomalies - intellectual disability - autism spectrum disorder (OMIM:615873, 1/10)
- AEBP1: Classical-like Ehlers-Danlos syndrome type 2 (ORPHA:536532, occasional); Ehlers-Danlos syndrome, classic-like, 2 (OMIM:618000, 1/3)
- AFF4: cognitive impairment - coarse facies - heart defects - obesity - pulmonary involvement - short stature - skeletal dysplasia syndrome (OMIM:616368, 1/1)
- AHDC1 (AT-hook DNA binding motif containing 1): AHDC1-related intellectual disability - obstructive sleep apnea - mild dysmorphism syndrome (OMIM:615829, 2/6)
- AKR1C2: 46,XY disorder of sex development due to testicular 17,20-desmolase deficiency (OMIM:614279)
- AKR1C4: 46,XY disorder of sex development due to testicular 17,20-desmolase deficiency (OMIM:614279)
- ALDH18A1: ALDH18A1-related de Barsy syndrome (OMIM:219150, occasional)
- ALDH1A2: diaphragmatic hernia 4, with cardiovascular defects (OMIM:620025, 1/3)
- ALG12: ALG12-CDG (ORPHA:79324, occasional); ALG12-congenital disorder of glycosylation (OMIM:607143, 1/1)
- ALG8: ALG8-congenital disorder of glycosylation (OMIM:608104, 1/2)
- ALK: Large/giant congenital melanocytic nevus (ORPHA:626, very rare)
- ALKBH8: intellectual developmental disorder, autosomal recessive 71 (OMIM:618504, 1/6)
- ALX4: Frontonasal dysplasia-alopecia-genital anomalies syndrome (ORPHA:228390, very frequent)
- AMH: Persistent Müllerian duct syndrome (ORPHA:2856, very frequent)
- AMHR2: Persistent Müllerian duct syndrome (ORPHA:2856, very frequent)
- ANAPC1: Rothmund-Thomson syndrome type 1 (ORPHA:221008, frequent)
- ANK1: 8p11.2 deletion syndrome (ORPHA:251066, very frequent)
- ANKLE2: microcephaly 16, primary, autosomal recessive (OMIM:616681, 1/1)
- ANKRD11: KBG syndrome (OMIM:148050, 6/7); KBG syndrome (ORPHA:2332, frequent); 16q24.3 microdeletion syndrome (ORPHA:261250, occasional)
- ANOS1: hypogonadotropic hypogonadism 7 with or without anosmia (OMIM:146110); hypogonadotropic hypogonadism 1 with or without anosmia (OMIM:308700); Kallmann syndrome (ORPHA:478, frequent)
- AP1S2: X-linked intellectual disability-Dandy-Walker malformation-basal ganglia disease-seizures syndrome (ORPHA:1568, very frequent)
- APC2 (APC regulator of Wnt signaling pathway 2): Sotos syndrome (ORPHA:821, very rare)
- AR: partial androgen insensitivity syndrome (OMIM:312300, 5/5); Non-syndromic posterior hypospadias (ORPHA:95706, frequent)
- ARCN1: short stature, rhizomelic, with microcephaly, micrognathia, and developmental delay (OMIM:617164, 1/2)
- ARID1A (AT-rich interaction domain 1A): Coffin-Siris syndrome (ORPHA:1465, frequent); intellectual disability, autosomal dominant 14 (OMIM:614607, 1/1)
- ARID1B: Coffin-Siris syndrome (ORPHA:1465, frequent); Coffin-Siris syndrome 1 (OMIM:135900, 1/4)
- ARID2: Coffin-Siris syndrome (ORPHA:1465, frequent)
- ARL6: Bardet-Biedl syndrome (ORPHA:110, occasional)
- ARNT2: Septo-optic dysplasia spectrum (ORPHA:3157, frequent); Webb-Dattani syndrome (OMIM:615926, 1/1)
- ARVCF: 22q11.2 deletion syndrome (ORPHA:567, occasional)
- ARX: X-linked lissencephaly with abnormal genitalia (ORPHA:452, very frequent); corpus callosum agenesis-abnormal genitalia syndrome (OMIM:300004)
- ASH1L: intellectual developmental disorder, autosomal dominant 52 (OMIM:617796, 1/1)
- ASXL3: Bainbridge-Ropers syndrome (OMIM:615485, 1/4)
- ATAD3A: Ocular anomalies-axonal neuropathy-developmental delay syndrome (ORPHA:496790, occasional)
- ATN1: congenital hypotonia, epilepsy, developmental delay, and digital anomalies (OMIM:618494, 1/2)
- ATP6V0A2: wrinkly skin syndrome (OMIM:278250); Wrinkly skin syndrome (ORPHA:2834, very frequent)
- ATP6V1A: autosomal recessive cutis laxa type 2D (OMIM:617403, 1/3)
- ATP6V1E1 (ATPase H+ transporting V1 subunit E1): autosomal recessive cutis laxa type 2C (OMIM:617402, 1/1)
- ATR: Seckel syndrome 1 (OMIM:210600)
- ATRX: X-linked alpha-thalassemia-intellectual disability syndrome (ORPHA:847, very frequent); intellectual disability-hypotonic facies syndrome, X-linked, 1 (OMIM:309580); alpha-thalassemia/impaired intellectual development syndrome, X-linked (OMIM:301040)
- AUTS2: Autism spectrum disorder due to AUTS2 deficiency (ORPHA:352490, occasional)
- AXL: hypogonadotropic hypogonadism 7 with or without anosmia (OMIM:146110)
- B3GALNT2: Walker-Warburg syndrome (ORPHA:899, frequent)
- B3GLCT: Peters plus syndrome (OMIM:261540); Peters plus syndrome (ORPHA:709, frequent)
- B4GALT7: B4GALT7-related spondylodysplastic Ehlers-Danlos syndrome (ORPHA:75496, very frequent)
- B4GAT1: Walker-Warburg syndrome (ORPHA:899, frequent)
- B9D1: Meckel syndrome (ORPHA:564, frequent)
- B9D2: Meckel syndrome (ORPHA:564, frequent)
- BAZ1B: Williams syndrome (ORPHA:904, occasional)
- BBIP1: Bardet-Biedl syndrome (ORPHA:110, occasional)
- BBS1: Bardet-Biedl syndrome (ORPHA:110, occasional)
- BBS10: Bardet-Biedl syndrome (ORPHA:110, occasional)
- BBS12: Bardet-Biedl syndrome (ORPHA:110, occasional)
- BBS2: Bardet-Biedl syndrome (ORPHA:110, occasional)
- BBS4: Bardet-Biedl syndrome (ORPHA:110, occasional); Bardet-Biedl syndrome 4 (OMIM:615982, 2/2)
- BBS5 (Bardet-Biedl syndrome 5): Bardet-Biedl syndrome (ORPHA:110, occasional)
- BBS7: Bardet-Biedl syndrome (ORPHA:110, occasional)
- BBS9: Bardet-Biedl syndrome (ORPHA:110, occasional)
- BCOR: Microphthalmia, Lenz type (ORPHA:568, frequent); microphthalmia, syndromic 2 (OMIM:300166); microphthalmia, syndromic 1 (OMIM:309800)
- BDNF (brain derived neurotrophic factor): WAGR syndrome (ORPHA:893, frequent)
- BICRA: Coffin-Siris syndrome 12 (OMIM:619325, 1/8)
- BIN1: Autosomal dominant centronuclear myopathy (ORPHA:169189, occasional)
- BLM: Bloom syndrome (OMIM:210900)
- BMP4: Microphthalmia with brain and digit anomalies (ORPHA:139471, occasional); microphthalmia with brain and digit anomalies (OMIM:607932)
- BRAF: Noonan syndrome with multiple lentigines (ORPHA:500, frequent); Large/giant congenital melanocytic nevus (ORPHA:626, very rare); Noonan syndrome (ORPHA:648, frequent); 2 more
- BRCA1: Fanconi anemia (ORPHA:84, occasional)
- BRCA2: Fanconi anemia (ORPHA:84, occasional); Nephroblastoma (ORPHA:654, occasional)
- BRD4: Cornelia de Lange syndrome (ORPHA:199, frequent)
- BRF1: Cerebellar-facial-dental syndrome (ORPHA:444072, occasional); cerebellar-facial-dental syndrome (OMIM:616202, 1/3)
- BRIP1: Fanconi anemia (ORPHA:84, occasional)
- BRPF1: Distal deletion 3p syndrome (ORPHA:1620, frequent)
- BRWD3: intellectual developmental disorder, X-linked 93 (OMIM:300659, 2/10)
- BUB1B: mosaic variegated aneuploidy syndrome 1 (OMIM:257300)
- BUD23: Williams syndrome (ORPHA:904, occasional)
- C2CD3: orofaciodigital syndrome type 14 (OMIM:615948)
- CACHD1: Davis-Wells syndrome (OMIM:621566, 1/1)
- CAMK2A: intellectual developmental disorder, autosomal dominant 53 (OMIM:617798, 1/14)
- CAMSAP1: cortical dysplasia, complex, with other brain malformations 12 (OMIM:620316, 2/5)
- CARS1: Trichothiodystrophy (ORPHA:33364, occasional)
- CASZ1: 1p36 deletion syndrome (ORPHA:1606, occasional)
- CBL: Noonan syndrome (ORPHA:648, frequent); CBL-related disorder (OMIM:613563)
- CC2D2A: Meckel syndrome (ORPHA:564, frequent)
- CCBE1: Hennekam lymphangiectasia-lymphedema syndrome 1 (OMIM:235510)
- CCDC141: hypogonadotropic hypogonadism 7 with or without anosmia (OMIM:146110); Kallmann syndrome (ORPHA:478, frequent)
- CCDC174: severe hypotonia-psychomotor developmental delay-strabismus-cardiac septal defect syndrome (OMIM:616816)
- CCDC22: Ritscher-Schinzel syndrome 2 (OMIM:300963, 4/7)
- CCDC32: cardiofacioneurodevelopmental syndrome (OMIM:619123, 1/1)
- CD96: C syndrome (OMIM:211750); C syndrome (ORPHA:1308, very frequent)
- CDC42: Takenouchi-Kosaki syndrome (OMIM:616737)
- CDC42BPB: Chilton-Okur-Chung neurodevelopmental syndrome (OMIM:619841, 4/11)
- CDC45: Meier-Gorlin syndrome 7 (OMIM:617063, 1/7); Ear-patella-short stature syndrome (ORPHA:2554, very frequent)
- CDC6: Ear-patella-short stature syndrome (ORPHA:2554, very frequent); Meier-Gorlin syndrome 5 (OMIM:613805, 1/1)
- CDCA7 (cell division cycle associated 7): immunodeficiency-centromeric instability-facial anomalies syndrome 3 (OMIM:616910)
- CDH2: agenesis of corpus callosum, cardiac, ocular, and genital syndrome (OMIM:618929, 3/5)
- CDK8: intellectual developmental disorder with hypotonia and behavioral abnormalities (OMIM:618748, 1/7)
- CDKN1C (cyclin dependent kinase inhibitor 1C): IMAGe syndrome (OMIM:614732); IMAGe syndrome (ORPHA:85173, very frequent); Silver-Russell syndrome due to a point mutation (ORPHA:397590, occasional); 1 more
- CDON: Pituitary stalk interruption syndrome (ORPHA:95496, occasional)
- CDT1: Ear-patella-short stature syndrome (ORPHA:2554, very frequent); Meier-Gorlin syndrome 4 (OMIM:613804, 1/2)
- CEP120 (centrosomal protein 120): short-rib thoracic dysplasia 13 with or without polydactyly (OMIM:616300)
- CEP152: Seckel syndrome 5 (OMIM:613823, 2/5)
- CEP19: Bardet-Biedl syndrome (ORPHA:110, occasional)
- CEP290: Bardet-Biedl syndrome (ORPHA:110, occasional); Meckel syndrome (ORPHA:564, frequent)
- CFAP418: Bardet-Biedl syndrome (ORPHA:110, occasional)
- CHASERR: neurodevelopmental disorder with dysmorphic facies, absent speech and ambulation, and brain abnormalities (OMIM:621012, 1/1)
- CHD4: Sifrim-Hitz-Weiss syndrome (OMIM:617159, 2/3)
- CHD6: Hallermann-Streiff syndrome (ORPHA:2108, occasional)
- CHD7: CHARGE syndrome (ORPHA:138, very frequent); CHARGE syndrome (OMIM:214800, 1/3); hypogonadotropic hypogonadism 5 with or without anosmia (OMIM:612370); 3 more
- CHRM3: Prune belly syndrome (ORPHA:2970, very frequent); prune belly syndrome (OMIM:100100)
- CHRNG: Autosomal recessive multiple pterygium syndrome (ORPHA:2990, occasional); autosomal recessive multiple pterygium syndrome (OMIM:265000, 5/5)
- CHST14: Musculocontractural Ehlers-Danlos syndrome (ORPHA:2953, very frequent); Ehlers-Danlos syndrome, musculocontractural type 1 (OMIM:601776, very frequent)
- CILK1: endocrine-cerebro-osteodysplasia syndrome (OMIM:612651, 1/4)
- CITED2 (Cbp/p300 interacting transactivator with ED-rich tail 2): Tetralogy of Fallot (ORPHA:3303, frequent)
- CKAP2L (cytoskeleton associated protein 2L): Filippi syndrome (ORPHA:3255, very frequent); Filippi syndrome (OMIM:272440)
- CLCN3: neurodevelopmental disorder with hypotonia and brain abnormalities (OMIM:619512, 1/3)
- CLCN4: CLCN4-related X-linked intellectual disability syndrome (ORPHA:485350, very rare)
- CLIP2: Williams syndrome (ORPHA:904, occasional)
- CLP1: pontocerebellar hypoplasia type 10 (OMIM:615803)
- COG1 (component of oligomeric golgi complex 1): COG1-congenital disorder of glycosylation (OMIM:611209, 1/2)
- COG5: COG5-CDG (ORPHA:263487, occasional)
- COL3A1: autosomal dominant Ehlers-Danlos syndrome, vascular type (OMIM:130050, 1/1)
- COL4A1: Walker-Warburg syndrome (ORPHA:899, frequent)
- COLEC10 (collectin subfamily member 10): 3MC syndrome 3 (OMIM:248340, 1/3)
- COLEC11 (collectin subfamily member 11): 3MC syndrome 2 (OMIM:265050)
- COMT: 22q11.2 deletion syndrome (ORPHA:567, occasional)
- CPE: BDV syndrome (OMIM:619326, 1/2)
- CPLX1: Wolf-Hirschhorn syndrome (OMIM:194190, 50%); Wolf-Hirschhorn syndrome (ORPHA:280, frequent)
- CREBBP: Menke-Hennekam syndrome 1 (OMIM:618332, 6/13); Rubinstein-Taybi syndrome due to 16p13.3 microdeletion (ORPHA:353281, frequent); Rubinstein-Taybi syndrome due to CREBBP mutations (OMIM:180849, 1/4); 2 more
- CRPPA: Walker-Warburg syndrome (ORPHA:899, frequent)
- CSPP1: Meckel syndrome (ORPHA:564, frequent)
- CTBP1: Wolf-Hirschhorn syndrome (OMIM:194190, 50%); Wolf-Hirschhorn syndrome (ORPHA:280, frequent)
- CTCF: CTCF-related neurodevelopmental disorder (ORPHA:363611, frequent); CTCF-related neurodevelopmental disorder (OMIM:615502, 2/3)
- CTR9: Nephroblastoma (ORPHA:654, occasional)
- CUL4B: intellectual developmental disorder, X-linked, syndromic, Cabezas type (OMIM:300354)
- CWC27 (CWC27 spliceosome associated cyclophilin): Brachydactyly-short stature-retinitis pigmentosa syndrome (ORPHA:166035, occasional)
- CYB5A: 46,XY difference of sex development due to isolated 17,20-lyase deficiency (ORPHA:90796, frequent)
- CYP11A1: 46,XY difference of sex development-adrenal insufficiency due to CYP11A1 deficiency (ORPHA:168558, very frequent); Inherited isolated adrenal insufficiency due to partial CYP11A1 deficiency (ORPHA:289548, very frequent)
- CYP17A1: 46,XY difference of sex development due to isolated 17,20-lyase deficiency (ORPHA:90796, frequent)
- CYP19A1: Aromatase deficiency (ORPHA:91, very frequent)
- DACT1: Townes-Brocks syndrome (ORPHA:857, frequent)
- DAG1: Walker-Warburg syndrome (ORPHA:899, frequent)
- DAZ1: Chromosome Y microdeletion syndrome (ORPHA:1646, occasional)
- DAZ2: Chromosome Y microdeletion syndrome (ORPHA:1646, occasional)
- DAZ3: Chromosome Y microdeletion syndrome (ORPHA:1646, occasional)
- DAZ4 (deleted in azoospermia 4): Chromosome Y microdeletion syndrome (ORPHA:1646, occasional)
- DBR1: Trichothiodystrophy (ORPHA:33364, occasional)
- DCC: Kallmann syndrome (ORPHA:478, frequent)
- DDB2: Xeroderma pigmentosum (ORPHA:910, frequent)
- DDX3X: Toriello-Carey syndrome (ORPHA:3338, frequent)
- DDX3Y (DEAD-box helicase 3 Y-linked): Chromosome Y microdeletion syndrome (ORPHA:1646, occasional)
- DDX6: intellectual developmental disorder with impaired language and dysmorphic facies (OMIM:618653, 1/2)
- DEPDC5: developmental and epileptic encephalopathy 111 (OMIM:620504, 1/1)
- DGCR2: velocardiofacial syndrome (OMIM:192430, 3/38)
- DGCR6: velocardiofacial syndrome (OMIM:192430, 3/38)
- DGCR8: velocardiofacial syndrome (OMIM:192430, 3/38)
- DHCR7: Smith-Lemli-Opitz syndrome (ORPHA:818, frequent); Smith-Lemli-Opitz syndrome (OMIM:270400)
- DHDDS: (OMIM:621567, 1/1); retinitis pigmentosa 59 (OMIM:613861)
- DHODH (dihydroorotate dehydrogenase (quinone)): postaxial acrofacial dysostosis (OMIM:263750)
- DHX37: 46,XY partial gonadal dysgenesis (ORPHA:251510, frequent)
- DIS3L2: Perlman syndrome (ORPHA:2849, frequent); Nephroblastoma (ORPHA:654, occasional); Perlman syndrome (OMIM:267000)
- DKC1: dyskeratosis congenita, X-linked (OMIM:305000)
- DLK1: Temple syndrome due to maternal uniparental disomy of chromosome 14 (ORPHA:96184, occasional); Kagami-Ogata syndrome due to paternal uniparental disomy of chromosome 14 (ORPHA:96334, occasional)
- DLL3: Autosomal recessive spondylocostal dysostosis (ORPHA:2311, occasional)
- DLX4: orofacial cleft 15 (OMIM:616788, 1/1)
- DNA2: Rothmund-Thomson syndrome type 4 (OMIM:620819, 3/4)
- DNAJC19: 3-methylglutaconic aciduria type 5 (OMIM:610198, 9/11)
- DNAJC21: bone marrow failure syndrome 3 (OMIM:617052)
- DNAJC30: Williams syndrome (ORPHA:904, occasional)
- DNM2 (dynamin 2): Autosomal dominant centronuclear myopathy (ORPHA:169189, occasional)
- DNMT3A: Tatton-Brown-Rahman syndrome (ORPHA:404443, occasional)
- DOK7: Fetal akinesia deformation sequence (ORPHA:994, frequent)
- DONSON: Meier-Gorlin syndrome 10 (OMIM:621528, 1/1)
- DOT1L: Nil-Deshwar neurodevelopmental syndrome (OMIM:621265, 1/5)
- DPAGT1: DPAGT1-congenital disorder of glycosylation (OMIM:608093, occasional)
- DPF2 (double PHD fingers 2): Coffin-Siris syndrome (ORPHA:1465, frequent)
- DPP9: hatipoglu immunodeficiency syndrome (OMIM:620331, 1/4)
- DPYSL5: Ritscher-Schinzel syndrome 4 (OMIM:619435, 1/3)
- DSE: Musculocontractural Ehlers-Danlos syndrome (ORPHA:2953, very frequent)
- DTYMK: neurodegeneration, childhood-onset, with progressive microcephaly (OMIM:619847, 2/4)
- DUSP6: hypogonadotropic hypogonadism 7 with or without anosmia (OMIM:146110); Kallmann syndrome (ORPHA:478, frequent); Normosmic congenital hypogonadotropic hypogonadism (ORPHA:432, very frequent)
- DVL1: autosomal dominant Robinow syndrome 2 (OMIM:616331, 5/6); autosomal dominant Robinow syndrome 1 (OMIM:180700); Autosomal dominant Robinow syndrome (ORPHA:3107, frequent)
- DVL3: Autosomal dominant Robinow syndrome (ORPHA:3107, frequent); autosomal dominant Robinow syndrome 3 (OMIM:616894, 1/1)
- DYNC2H1: Short rib-polydactyly syndrome, Verma-Naumoff type (ORPHA:93271, frequent)
- DYNC2I1 (dynein 2 intermediate chain 1): Short rib-polydactyly syndrome, Verma-Naumoff type (ORPHA:93271, frequent)
- DYNC2I2: Short rib-polydactyly syndrome, Verma-Naumoff type (ORPHA:93271, frequent); short-rib thoracic dysplasia 11 with or without polydactyly (OMIM:615633, occasional)
- DYNC2LI1: Ellis-Van Creveld syndrome (ORPHA:289, frequent)
- DYRK1A: Intellectual disability syndrome due to a DYRK1A point mutation (ORPHA:464311, very rare); DYRK1A-related intellectual disability syndrome due to 21q22.13q22.2 microdeletion (ORPHA:268261, occasional)
- EBF3: hypotonia, ataxia, and delayed development syndrome (OMIM:617330, 1/4)
- EBP: MEND syndrome (OMIM:300960); MEND syndrome (ORPHA:401973, frequent)
- EED: Cohen-Gibson syndrome (OMIM:617561, 1/1)
- EFNB1: craniofrontonasal syndrome (OMIM:304110)
- EHMT1: Kleefstra syndrome due to 9q34 microdeletion (ORPHA:96147, frequent); Kleefstra syndrome 1 (OMIM:610253, 2/115)
- EIF2S3: MEHMO syndrome (ORPHA:85282, very frequent)
- EIF4H: Williams syndrome (ORPHA:904, occasional)
- EIF5A: Faundes-Banka syndrome (OMIM:619376, 1/3)
- ELN: Williams syndrome (ORPHA:904, occasional)
- EMG1: Bowen-Conradi syndrome (ORPHA:1270, frequent)
- EMX2: Kallmann syndrome (ORPHA:478, frequent); Normosmic congenital hypogonadotropic hypogonadism (ORPHA:432, very frequent)
- EP300: Rubinstein-Taybi syndrome due to EP300 haploinsufficiency (ORPHA:353284, frequent); Rubinstein-Taybi syndrome due to CREBBP mutations (OMIM:180849, 1/4)
- ERCC1: Cockayne syndrome type 2 (ORPHA:90322, very rare)
- ERCC2: Trichothiodystrophy (ORPHA:33364, occasional); Xeroderma pigmentosum (ORPHA:910, frequent)
- ERCC3: Trichothiodystrophy (ORPHA:33364, occasional); Xeroderma pigmentosum (ORPHA:910, frequent)
- ERCC4: Fanconi anemia (ORPHA:84, occasional); Cockayne syndrome type 1 (ORPHA:90321, very rare); Xeroderma pigmentosum (ORPHA:910, frequent)
- ERCC5: Xeroderma pigmentosum (ORPHA:910, frequent)
- ERCC6: Cockayne syndrome type 2 (OMIM:133540); Cockayne syndrome type 1 (ORPHA:90321, very rare); Cockayne syndrome type 2 (ORPHA:90322, very rare); 1 more
- ERCC8: Cockayne syndrome type 1 (OMIM:216400, 1/1); Cockayne syndrome type 1 (ORPHA:90321, very rare); Cockayne syndrome type 2 (ORPHA:90322, very rare)
- ESAM (endothelial cell adhesion molecule): neurodevelopmental disorder with intracranial hemorrhage, seizures, and spasticity (OMIM:620371, 1/1)
- ESCO2: Roberts syndrome (ORPHA:3103, frequent); Roberts-SC phocomelia syndrome (OMIM:268300)
- ESS2: velocardiofacial syndrome (OMIM:192430, 3/38)
- EVC: Ellis-van Creveld syndrome (OMIM:225500); Ellis-Van Creveld syndrome (ORPHA:289, frequent)
- EVC2: Ellis-van Creveld syndrome (OMIM:225500); Ellis-Van Creveld syndrome (ORPHA:289, frequent)
- EXT2: Seizures-scoliosis-macrocephaly syndrome (ORPHA:466926, frequent); seizures-scoliosis-macrocephaly syndrome (OMIM:616682, 3/3)
- EZH2: Weaver syndrome (OMIM:277590); Weaver syndrome (ORPHA:3447, occasional)
- FAAP100: Fanconi anemia complementation group X (OMIM:621258, 2/2); Fanconi anemia (ORPHA:84, occasional)
- FANCA: Fanconi anemia (ORPHA:84, occasional); Fanconi anemia complementation group A (OMIM:227650)
- FANCB: Fanconi anemia (ORPHA:84, occasional); VACTERL with hydrocephalus (ORPHA:3412, occasional)
- FANCC (FA complementation group C): Fanconi anemia (ORPHA:84, occasional); Fanconi anemia complementation group C (OMIM:227645)
- FANCD2 (FA complementation group D2): Fanconi anemia (ORPHA:84, occasional); Fanconi anemia complementation group D2 (OMIM:227646)
- FANCE: Fanconi anemia (ORPHA:84, occasional); Fanconi anemia complementation group E (OMIM:600901)
- FANCF: Fanconi anemia complementation group F (OMIM:603467, 1/3); Fanconi anemia (ORPHA:84, occasional)
- FANCG: Fanconi anemia (ORPHA:84, occasional)
- FANCI: Fanconi anemia (ORPHA:84, occasional)
- FANCL: Fanconi anemia (ORPHA:84, occasional)
- FANCM: Fanconi anemia (ORPHA:84, occasional)
- FAT4: van Maldergem syndrome 2 (OMIM:615546, 1/1)
- FBLN1: FBLN1-related developmental delay-central nervous system anomaly-syndactyly syndrome (ORPHA:404451, frequent)
- FBN1: Shprintzen-Goldberg syndrome (ORPHA:2462, occasional)
- FBXL4: mitochondrial DNA depletion syndrome 13 (OMIM:615471, 11/46)
- FBXO11: intellectual developmental disorder with dysmorphic facies and behavioral abnormalities (OMIM:618089, 1/20)
- FBXO22: Tayoun-Maawali syndrome (OMIM:621184, 1/2)
- FBXW7: developmental delay, hypotonia, and impaired language (OMIM:620012, 5/26)
- FEZF1: hypogonadotropic hypogonadism 7 with or without anosmia (OMIM:146110); hypogonadotropic hypogonadism 22 with or without anosmia (OMIM:616030, 3/3); Kallmann syndrome (ORPHA:478, frequent)
- FGD1: Aarskog-Scott syndrome (ORPHA:915, frequent)
- FGF10: Lacrimoauriculodentodigital syndrome (ORPHA:2363, very rare)
- FGF17: hypogonadotropic hypogonadism 7 with or without anosmia (OMIM:146110); Kallmann syndrome (ORPHA:478, frequent); Normosmic congenital hypogonadotropic hypogonadism (ORPHA:432, very frequent)
- FGF8: hypogonadotropic hypogonadism 7 with or without anosmia (OMIM:146110); Kallmann syndrome (ORPHA:478, frequent); Normosmic congenital hypogonadotropic hypogonadism (ORPHA:432, very frequent); 1 more
- FGFR1: osteoglophonic dysplasia (OMIM:166250); hypogonadotropic hypogonadism 2 with or without anosmia (OMIM:147950, 2/6); Septo-optic dysplasia spectrum (ORPHA:3157, frequent); 6 more
- FGFR2: Saethre-Chotzen syndrome (ORPHA:794, occasional); Lacrimoauriculodentodigital syndrome (ORPHA:2363, very rare); Apert syndrome (OMIM:101200, 1/2); 1 more
- FGFR3: Saethre-Chotzen syndrome (ORPHA:794, occasional); Lacrimoauriculodentodigital syndrome (ORPHA:2363, very rare)
- FGFRL1: Wolf-Hirschhorn syndrome (OMIM:194190, 50%)
- FIG4: Yunis-Varon syndrome (ORPHA:3472, occasional); Yunis-Varon syndrome (OMIM:216340)
- FILIP1: neuromuscular disorder, congenital, with dysmorphic facies (OMIM:620775, 1/3)
- FKBP6: spermatogenic failure 77 (OMIM:620103, 2/6); Williams syndrome (ORPHA:904, occasional)
- FKRP: muscular dystrophy-dystroglycanopathy (congenital with brain and eye anomalies), type A1 (OMIM:236670, 1/1); Congenital muscular dystrophy with intellectual disability (ORPHA:370968, occasional); Walker-Warburg syndrome (ORPHA:899, frequent)
- FKTN: muscular dystrophy-dystroglycanopathy (congenital with brain and eye anomalies), type A1 (OMIM:236670, 1/1); Walker-Warburg syndrome (ORPHA:899, frequent)
- FLG: Recessive X-linked ichthyosis (ORPHA:461, occasional)
- FLI1: Jacobsen syndrome (ORPHA:2308, frequent)
- FLNA: otopalatodigital syndrome type 2 (OMIM:304120)
- FLNB: Larsen syndrome (ORPHA:503, occasional); Boomerang dysplasia (ORPHA:1263, frequent); atelosteogenesis type I (OMIM:108720); 1 more
- FLRT3: hypogonadotropic hypogonadism 7 with or without anosmia (OMIM:146110); Kallmann syndrome (ORPHA:478, frequent)
- FLT4: Tetralogy of Fallot (ORPHA:3303, frequent)
- FLVCR1: neurodevelopmental disorder with microcephaly, absent speech, and hypotonia (OMIM:621060, 1/1)
- FMR1: Xq27.3q28 duplication syndrome (ORPHA:261483, very frequent)
- FRAS1: Fraser syndrome 1 (OMIM:219000); Fraser syndrome (ORPHA:2052, occasional)
- FREM2: Fraser syndrome (ORPHA:2052, occasional)
- FRYL: Pan-Chung-Bellen syndrome (OMIM:621049, 3/3)
- FTO: lethal polymalformative syndrome, Boissel type (OMIM:612938)
- FUZ: Caudal regression syndrome (ORPHA:3027, occasional)
- FXR1: myopathy, congenital, with respiratory insufficiency and bone fractures (OMIM:618822, 1/3); myopathy, congenital proximal, with minicore lesions (OMIM:618823)
- FZD2 (frizzled class receptor 2): autosomal dominant omodysplasia (OMIM:164745); Autosomal dominant Robinow syndrome (ORPHA:3107, frequent); Autosomal dominant omodysplasia (ORPHA:93328, very frequent)
- G6PC3: autosomal recessive severe congenital neutropenia due to G6PC3 deficiency (OMIM:612541, 4/6)
- GABRD: 1p36 deletion syndrome (ORPHA:1606, occasional)
- GALT: Classic galactosemia (ORPHA:79239, occasional)
- GATA1: Thrombocytopenia with congenital dyserythropoietic anemia (ORPHA:67044, very frequent)
- GATA4 (GATA binding protein 4): 46,XY partial gonadal dysgenesis (ORPHA:251510, frequent); 8p23.1 microdeletion syndrome (ORPHA:251071, frequent); Tetralogy of Fallot (ORPHA:3303, frequent); 1 more
- GATA5: Tetralogy of Fallot (ORPHA:3303, frequent)
- GATA6: Tetralogy of Fallot (ORPHA:3303, frequent)
- GDF1: Tetralogy of Fallot (ORPHA:3303, frequent)
- GeneID:105259599: Beckwith-Wiedemann syndrome (OMIM:130650)
- GFM2: Combined oxidative phosphorylation defect type 39 (ORPHA:565624, occasional)
- GINS3: Meier-Gorlin syndrome 9 (OMIM:621512, 3/3)
- GJA5: Tetralogy of Fallot (ORPHA:3303, frequent)
- GK: inborn glycerol kinase deficiency (OMIM:307030, occasional)
- GLDN: Fetal akinesia deformation sequence (ORPHA:994, frequent)

Phenotype: Cryptorchidism
Testis in inguinal canal. That is, absence of one or both testes from the scrotum owing to failure of the testis or testes to descend through the inguinal canal to the scrotum.
Identifier: HP:0000028
Synonyms: Cryptorchism; Undescended testes; Undescended testis
Parent terms: is a Abnormal testis morphology
Child terms with annotated genes: Bilateral cryptorchidism (62); Unilateral cryptorchidism (24)
